PMC9538974-JCB 202111137 TableS3.xlsx-AD16 EX527 Down Genes GO BP-Unnamed 42
Homo sapiens, Enrichr library Rummagene signatures

Study: PMC9538974
Set type: gene sets mined from supplementary tables of open-access papers
Resource: https://rummagene.com/

Labelled down (17):
IGFBP5 VIT DLX5 SNAI2 FERMT1 COL8A1 SERPINE1 ITGA6 ADAMTS9 LEPR LOXL3 CAPNS1 ECHDC1 RDH10 PEMT CST3 TGFBI
